Organism: Saccharomyces cerevisiae S288C
Source: Saccharomyces Genome Database phenotype annotations

Genes whose perturbation gives this phenotype (254):
- SRN2: null, systematic mutation set PMID:21179023
- SUR7: null, systematic mutation set PMID:21179023
- SWR1: null, systematic mutation set PMID:21179023
- INO4: null, systematic mutation set PMID:21179023
- SLX8: null, systematic mutation set PMID:21179023
- WHI2: null, systematic mutation set PMID:21179023
- GGA1: null, systematic mutation set PMID:21179023
- RPS4A: null, systematic mutation set PMID:21179023
- ARF1: null, systematic mutation set PMID:21179023
- KRE33 (ribosome biosynthesis protein KRE33): null, heterozygous diploid, systematic mutation set PMID:24360837
- YTA7: null, systematic mutation set PMID:21179023
- YEH2 (sterol esterase): null, homozygous diploid, systematic mutation set PMID:24360837
- MDM12: null, classical genetics PMID:22250200
- EMP70: null, heterozygous diploid, systematic mutation set PMID:24360837
- ARP1: null, systematic mutation set PMID:21179023
- BUD3: null, systematic mutation set PMID:21179023
- TRS65: null, systematic mutation set PMID:21179023
- SPA2: null, systematic mutation set PMID:21179023
- TRS33: null, homozygous diploid, systematic mutation set PMID:24360837
- NUP42 (FG-nucleoporin NUP42): null, systematic mutation set PMID:21179023
- BOI1 (Boi1p): null, systematic mutation set PMID:21179023
- MCM1: null, heterozygous diploid, systematic mutation set PMID:24360837
- HST3: null, systematic mutation set PMID:21179023
- STB1: null, systematic mutation set PMID:21179023
- SRO9: null, systematic mutation set PMID:21179023
- STE20: null, systematic mutation set PMID:21179023
- RRD1: null, systematic mutation set PMID:21179023
- XDJ1: null, heterozygous diploid, systematic mutation set PMID:24360837
- PPH22: null, systematic mutation set PMID:21179023
- PHO86: null, systematic mutation set PMID:21179023
- CKB1: null, homozygous diploid, systematic mutation set PMID:24360837
- APL2: null, homozygous diploid, systematic mutation set PMID:24360837
- AGP1: null, systematic mutation set PMID:21179023
- SET6: null, heterozygous diploid, competitive growth PMID:14718668; null, heterozygous diploid, systematic mutation set PMID:24360837
- MAK10: null, systematic mutation set PMID:21179023
- CLB1: null, systematic mutation set PMID:21179023
- GCN5: null, heterozygous diploid, systematic mutation set PMID:24360837
- MRE11: null, systematic mutation set PMID:21179023
- DNF1: null, systematic mutation set PMID:21179023
- KAR5 (Kar5p): null, systematic mutation set PMID:21179023
- ASE1: null, systematic mutation set PMID:21179023
- INP51: null, systematic mutation set PMID:21179023
- PKR1: null, systematic mutation set PMID:21179023
- CSE2 (Cse2p): null, systematic mutation set PMID:21179023
- OCA1: null, systematic mutation set PMID:21179023
- HCR1: null, systematic mutation set PMID:21179023
- ERG24: null, heterozygous diploid, competitive growth PMID:14718668; null, heterozygous diploid, systematic mutation set PMID:24360837
- SLK19: null, classical genetics PMID:11342098
- SRB4: null, heterozygous diploid, systematic mutation set PMID:14718172
- TEF4: null, systematic mutation set PMID:21179023
- HHO1: null, systematic mutation set PMID:21179023
- RNH201: null, systematic mutation set PMID:21179023
- SAW1 (DNA-binding protein SAW1): null, systematic mutation set PMID:21179023
- RSN1: null, systematic mutation set PMID:21179023
- ARP8: null, systematic mutation set PMID:21179023
- ATG21: null, systematic mutation set PMID:21179023
- BRR6: conditional, classical genetics, permissive temperature (30°C) PMID:26432634
- SEC23: null, heterozygous diploid, systematic mutation set PMID:24360837
- ITC1: null, systematic mutation set PMID:21179023
- MLP1: null, systematic mutation set PMID:21179023
- PSY4 (Psy4p): null, systematic mutation set PMID:21179023; null, heterozygous diploid, systematic mutation set PMID:24360837
- TOF1: null, systematic mutation set PMID:21179023
- MUB1: null, systematic mutation set PMID:21179023
- SRB2: null, systematic mutation set PMID:21179023
- TAF12: null, heterozygous diploid, systematic mutation set PMID:24360837
- EST1: null, systematic mutation set PMID:21179023
- PIL1: null, systematic mutation set PMID:21179023
- PHO84: null, systematic mutation set PMID:21179023
- SNF3: null, systematic mutation set PMID:21179023
- PIG1: null, systematic mutation set PMID:21179023
- CSR2: null, systematic mutation set PMID:21179023
- THP2: null, systematic mutation set PMID:21179023
- SPT20: null, heterozygous diploid, systematic mutation set PMID:24360837
- CIK1: null, systematic mutation set PMID:21179023
- CTK3: null, systematic mutation set PMID:21179023
- CPR6: null, systematic mutation set PMID:21179023
- ISW1: null, heterozygous diploid, systematic mutation set PMID:14718172
- GTR1: null, systematic mutation set PMID:21179023
- YAP1: null, homozygous diploid PMID:20041210
- PPH21 (phosphoprotein phosphatase 2A catalytic subunit PPH21): null, systematic mutation set PMID:21179023
- SHE4: null, systematic mutation set PMID:21179023
- ALB1: null, systematic mutation set PMID:21179023
- HHF2: null, systematic mutation set PMID:21179023
- SLT2: null, systematic mutation set PMID:21179023
- GFD1: null, systematic mutation set PMID:21179023
- DFG5: null, homozygous diploid, systematic mutation set PMID:24360837
- ERV14: null, systematic mutation set PMID:21179023
- PTC1: null, systematic mutation set PMID:21179023
- AIM34: null, systematic mutation set PMID:21179023
- DST1: null, systematic mutation set PMID:21179023
- BZZ1: null, heterozygous diploid, systematic mutation set PMID:14718172
- KAR3: null, systematic mutation set PMID:21179023
- POL32: null, systematic mutation set PMID:21179023
- HAL5: null, systematic mutation set PMID:21179023
- UBC11 (putative E2 ubiquitin-protein ligase UBC11): null, systematic mutation set PMID:21179023
- PSY2: null, systematic mutation set PMID:21179023
- CSM1: null, systematic mutation set PMID:21179023
- ERG3 (C-5 sterol desaturase): null, systematic mutation set PMID:21179023
- SGF11: null, systematic mutation set PMID:21179023
- EDE1: null, systematic mutation set PMID:21179023
- GCN2: null, homozygous diploid, systematic mutation set PMID:24360837
- OPI7: null, systematic mutation set PMID:21179023
- TRS85: null, systematic mutation set PMID:21179023
- ISC1: null, systematic mutation set PMID:21179023
- SKO1: null, systematic mutation set PMID:21179023
- VPS75: null, systematic mutation set PMID:21179023
- RAV1: null, systematic mutation set PMID:21179023
- YGL081W: null, systematic mutation set PMID:21179023
- HBT1: null, systematic mutation set PMID:21179023
- SEC4 (Rab family GTPase SEC4): null, heterozygous diploid, systematic mutation set PMID:24360837
- ACE2: null, systematic mutation set PMID:21179023
- MDM34: null, classical genetics PMID:22250200
- BUD8: null, systematic mutation set PMID:21179023
- YDR433W: null, homozygous diploid, systematic mutation set PMID:24360837
- RPS8A: null, systematic mutation set PMID:21179023
- CTF4 (chromatin-binding protein CTF4): null, systematic mutation set PMID:21179023
- TFB2: null, heterozygous diploid, systematic mutation set PMID:14718172
- CAF120 (Caf120p): null, systematic mutation set PMID:21179023
- KRE1: null, systematic mutation set PMID:21179023
- ERG2: null, heterozygous diploid, systematic mutation set PMID:14718172
- GET3: null, systematic mutation set PMID:21179023
- VPS1: null, heterozygous diploid, systematic mutation set PMID:24360837
- CRN1: null, systematic mutation set PMID:21179023
- SDO1: null, heterozygous diploid, systematic mutation set PMID:24360837
- UME1: null, systematic mutation set PMID:21179023
- ORM2: null, systematic mutation set PMID:21179023; null, homozygous diploid, systematic mutation set PMID:24360837
- BMH2: null, systematic mutation set PMID:21179023
- RTS1: null, systematic mutation set PMID:21179023
- RPL34B: null, homozygous diploid, systematic mutation set PMID:24360837
- CKB2: null, systematic mutation set PMID:21179023; null, homozygous diploid, systematic mutation set PMID:24360837
- RRP6: null, systematic mutation set PMID:21179023
- AGE2: null, systematic mutation set PMID:21179023
- PDC1: null, systematic mutation set PMID:21179023
- SIF2: null, homozygous diploid, systematic mutation set PMID:24360837
- CNE1 (calnexin): null, systematic mutation set PMID:21179023
- YHP1: null, homozygous diploid, systematic mutation set PMID:24360837
- CIN4: null, systematic mutation set PMID:21179023
- RSC2: null, systematic mutation set PMID:21179023
- UBC13: null, systematic mutation set PMID:21179023
- YJR084W (uncharacterized protein): null, systematic mutation set PMID:21179023
- MNN11: null, systematic mutation set PMID:21179023
- PEX22: null, systematic mutation set PMID:21179023
- YLR171W: null, homozygous diploid, systematic mutation set PMID:24360837
- KEX2: null, systematic mutation set PMID:21179023
- CCH1: null, systematic mutation set PMID:21179023
- YPR089W: null, heterozygous diploid, systematic mutation set PMID:24360837; null, homozygous diploid, systematic mutation set PMID:24360837
- PPH3: null, systematic mutation set PMID:21179023
- TSR3: null, systematic mutation set PMID:21179023
- TDA10: null, heterozygous diploid, systematic mutation set PMID:24360837
- RAD57: null, systematic mutation set PMID:21179023
- YJL086C: null, heterozygous diploid, systematic mutation set PMID:24360837
- LIN1 (U5 snRNP complex subunit LIN1): null, systematic mutation set PMID:21179023
- YPL150W: null, systematic mutation set PMID:21179023
- RIM20: null, systematic mutation set PMID:21179023
- TOF2: null, systematic mutation set PMID:21179023
- SIC1: null, systematic mutation set PMID:21179023
- CPR1: null, systematic mutation set PMID:21179023
- BFA1: null, systematic mutation set PMID:21179023
- HHF1: null, systematic mutation set PMID:21179023
- CDC50 (aminophospholipid translocase regulatory protein CDC50): null, heterozygous diploid, systematic mutation set PMID:24360837
- NBA1: null, heterozygous diploid, systematic mutation set PMID:14718172
- LAG1: null, systematic mutation set PMID:21179023
- TDP1: null, systematic mutation set PMID:21179023
- RAD1 (ssDNA endodeoxyribonuclease RAD1): null, systematic mutation set PMID:21179023
- RAD17: null, systematic mutation set PMID:21179023
- YKL136W: null, homozygous diploid, systematic mutation set PMID:24360837
- IOC2: null, systematic mutation set PMID:21179023
- HST1: null, systematic mutation set PMID:21179023
- NOT3: null, systematic mutation set PMID:21179023
- GIS2 (mRNA-binding translational activator GIS2): null, homozygous diploid PMID:20041210
- MAL11: null, heterozygous diploid, competitive growth PMID:14718668; null, homozygous diploid, systematic mutation set PMID:24360837
- VRP1: null, systematic mutation set PMID:21179023
- MUM2: null, systematic mutation set PMID:21179023
- RBK1 (putative ribokinase): null, heterozygous diploid, systematic mutation set PMID:24360837
- SSD1: null, systematic mutation set PMID:21179023
- RAD54 (DNA-dependent ATPase RAD54): null, systematic mutation set PMID:21179023
- TCO89: null, systematic mutation set PMID:21179023
- GDS1: null, systematic mutation set PMID:21179023
- FPK1: null, systematic mutation set PMID:21179023
- SEC6: null, heterozygous diploid, systematic mutation set PMID:24360837
- EAF6: null, systematic mutation set PMID:21179023
- ROX1: null, homozygous diploid PMID:20041210
- SPF1: null, systematic mutation set PMID:21179023; null, classical genetics PMID:30785834
- FRK1 (protein kinase FRK1): null, systematic mutation set PMID:21179023
- TCA17: null, homozygous diploid, systematic mutation set PMID:24360837
- TEX1: null, systematic mutation set PMID:21179023
- ARC18: null, systematic mutation set PMID:21179023
- NNF2: null, systematic mutation set PMID:21179023
- DBP3: null, systematic mutation set PMID:21179023
- IES2: null, systematic mutation set PMID:21179023
- MIL1: null, heterozygous diploid, systematic mutation set PMID:24360837; null, homozygous diploid, systematic mutation set PMID:24360837
- CAP1: null, systematic mutation set PMID:21179023
- NPL3: null, homozygous diploid, systematic mutation set PMID:24360837
- YPT31: null, heterozygous diploid, systematic mutation set PMID:24360837
- HMT1: null, systematic mutation set PMID:21179023
- GCS1: null, heterozygous diploid, systematic mutation set PMID:24360837; null, homozygous diploid, systematic mutation set PMID:24360837
- BUB3 (Bub3p): null, systematic mutation set PMID:21179023
- STE3: null, heterozygous diploid, systematic mutation set PMID:24360837
- ATF1: null, heterozygous diploid, systematic mutation set PMID:24360837
- CNB1: null, systematic mutation set PMID:21179023; null, homozygous diploid, systematic mutation set PMID:24360837
- MSH6: null, systematic mutation set PMID:21179023
- RVS167: null, systematic mutation set PMID:21179023
- FLC2: null, homozygous diploid, systematic mutation set PMID:24360837
- TSA1: null, systematic mutation set PMID:21179023
- RTG2: null, systematic mutation set PMID:21179023
- SRB8: null, systematic mutation set PMID:21179023
- PMS1: null, systematic mutation set PMID:21179023
- LRS4: null, systematic mutation set PMID:21179023
- BMH1: null, systematic mutation set PMID:21179023
- ELP3: null, systematic mutation set PMID:21179023
- LAA1 (AP-1 complex accessory protein LAA1): null, homozygous diploid, systematic mutation set PMID:24360837
- DPB3: null, systematic mutation set PMID:21179023
- MTC4 (Mtc4p): null, systematic mutation set PMID:21179023
- YBR174C: null, heterozygous diploid, systematic mutation set PMID:14718172
- SRL1: null, heterozygous diploid, systematic mutation set PMID:24360837
- INP52: null, systematic mutation set PMID:21179023
- SIR2: null, systematic mutation set PMID:21179023
- CHO2: null, heterozygous diploid, systematic mutation set PMID:24360837
- SPC2: null, systematic mutation set PMID:21179023
- APQ12: null, systematic mutation set PMID:21179023
- YJR087W: null, systematic mutation set PMID:21179023
- BEM3: null, systematic mutation set PMID:21179023
- POM34: null, systematic mutation set PMID:21179023
- PMP3: null, systematic mutation set PMID:21179023
- RTT103: null, systematic mutation set PMID:21179023; null, homozygous diploid, systematic mutation set PMID:24360837
- DOT1: null, systematic mutation set PMID:21179023
- CSA1: null, systematic mutation set PMID:21179023
- YKU80: null, systematic mutation set PMID:21179023
- RPA34: null, systematic mutation set PMID:21179023
- SLA1: null, systematic mutation set PMID:21179023
- CLB3 (B-type cyclin CLB3): null, systematic mutation set PMID:21179023
- SAC7: null, systematic mutation set PMID:21179023
- ARV1: null, classical genetics, hypersusceptible PMID:32678853; reduction of function, classical genetics, hypersusceptible PMID:32678853
- BRL1 (Brl1p): conditional, classical genetics, permissive temperature (30°C), similar results with brl1-2 PMID:26432634
- MCM22: null, systematic mutation set PMID:21179023
- CLN2: null, systematic mutation set PMID:21179023
- OPI3: null, systematic mutation set PMID:21179023
- TRX2: null, heterozygous diploid, systematic mutation set PMID:24360837
- SEC8: null, heterozygous diploid, systematic mutation set PMID:24360837
- GAC1: null, systematic mutation set PMID:21179023
- ICE2: null, systematic mutation set PMID:21179023
- RAD5: null, systematic mutation set PMID:21179023
- GCN4: null, homozygous diploid, systematic mutation set PMID:24360837
- TRS130: null, heterozygous diploid, systematic mutation set PMID:24360837
- GCN3: null, homozygous diploid, systematic mutation set PMID:24360837
- YGR259C: null, heterozygous diploid, systematic mutation set PMID:24360837
- BUD14 (protein phosphatase regulator BUD14): null, systematic mutation set PMID:21179023
- OST5: null, systematic mutation set PMID:21179023
- SSO2: null, systematic mutation set PMID:21179023
- TFC1: null, heterozygous diploid, systematic mutation set PMID:24360837
- GYP1: null, systematic mutation set PMID:21179023; null, heterozygous diploid, systematic mutation set PMID:24360837; null, homozygous diploid, systematic mutation set PMID:24360837
- TVP18: null, heterozygous diploid, competitive growth PMID:14718668; null, heterozygous diploid, systematic mutation set PMID:24360837; null, homozygous diploid, systematic mutation set PMID:24360837
- CAP2: null, systematic mutation set PMID:21179023
- SRO7 (Rab GTPase-binding protein SRO7): null, systematic mutation set PMID:21179023

Phenotype: resistance to chemicals: decreased (fenpropimorph)
Parent terms: is a resistance to chemicals: decreased
